Gamma delta(γδ) T cell, Breast, Breast Cancer
Homo sapiens, CellMarker 2.0

Cell Ontology: CL:0000798
Papers: Coagulation factor V is a marker of tumor-infiltrating immune cells in breast cancer. Oncoimmunology 2021 (PMID 33457104)
Tissue: Breast
Condition: Breast Cancer

Marker genes (2):
- CCR5 (C-C motif chemokine receptor 5): experiment (PMID 33457104)
- CXCR6 (C-X-C motif chemokine receptor 6): experiment (PMID 33457104)
